# normal termination of RNA polymerase II transcription at RTS1 barrier

Organism: Schizosaccharomyces pombe
Source: PomBase single-locus phenotype annotations

A cellular process phenotype observed in the vegetative growth phase of the life cycle in which the termination of transcription by RNA polymerase II at the RTS1 replication fork barrier is normal (i.e. indistinguishable from wild type).

Genes whose perturbation gives this phenotype (2):
- rtf1 (RNA polymerase I termination factor Rtf1): rtf1delta (deletion, gel electrophoresis) PMID:12840005
- rtf2 (DNA replication termination factor Rtf2): rtf2delta (deletion, gel electrophoresis) PMID:12840005

Identifier: FYPO:0005359
Synonyms: normal RNA polymerase II transcription termination at RTS1 barrier; normal termination of RNA polymerase II transcription at RTS1 barrier during vegetative growth
Parent terms: is a normal termination of RNA polymerase II transcription
